Relations of Homo sapiens DYNC2H1 in curated interaction databases, through Pathway Commons

DYNC2H1 interacts with AGR2 (BioGRID) [PMID 30575818]; ANLN (BioGRID) [PMID 31586073]; ARHGAP25 (BioGRID) [PMID 26186194]; ARMC5 (BioGRID) [PMID 33961781]; BIRC3 (BioGRID) [PMID 30948266]; C19orf38 (BioGRID) [PMID 33961781]; C3orf18 (BioGRID) [PMID 33961781]; CCNF (BioGRID) [PMID 36114006]; CCT8L2 (BioGRID) [PMID 33961781]; CDC42 (BioGRID) [PMID 31871319]; CFTR (IntAct) [PMID 36012204]; CIT (BioGRID) [PMID 31586073]; CLEC16A (BioGRID) [PMID 36538041]; CRYL1 (IntAct/BioGRID) [PMID 28514442, 33961781]; DDX20 (BioGRID) [PMID 35831314]; DNAJC7 (BioGRID) [PMID 33957083]; DUSP16 (BioGRID) [PMID 33961781]; DYNC2I1 (IntAct) [PMID 31451806]; DYNC2I2 (IntAct) [PMID 31451806]; DYNC2LI1 (IntAct/BioGRID) [PMID 11907264, 12432068, 28514442, 31451806, 33961781, 35271311]; DYNLL1 (IntAct/BioGRID) [PMID 31451806, 35271311, 35831314]; DYNLL2 (BioGRID) [PMID 35271311]; DYNLRB1 (IntAct) [PMID 31451806]; EPHA1 (IntAct/BioGRID) [PMID 28514442, 33961781]; FCGRT (IntAct/BioGRID) [PMID 28514442, 33961781].
DYNC2H1 interacts with FHIP2B (BioGRID) [PMID 26186194]; GAN (BioGRID) [PMID 26460568]; GDI1 (IntAct/BioGRID) [PMID 26496610]; GYPA (BioGRID) [PMID 33961781]; HNRNPA1L2 (IntAct/BioGRID) [PMID 30021884]; HNRNPCL2 (BioGRID) [PMID 33961781]; HS1BP3 (BioGRID) [PMID 33961781]; IFT20 (BioGRID) [PMID 33961781]; IL17RA (IntAct/BioGRID) [PMID 28514442]; JUN (IntAct) [PMID 25609649]; KIF14 (BioGRID) [PMID 31586073]; KIF20A (BioGRID) [PMID 31586073]; LGI1 (BioGRID) [PMID 33961781]; LMBR1L (BioGRID) [PMID 31073040]; MFSD4B (IntAct/BioGRID) [PMID 27173435]; MKRN2 (BioGRID) [PMID 32460013]; MOCS3 (IntAct/BioGRID) [PMID 28514442, 33961781]; MTNR1B (IntAct/BioGRID) [PMID 26514267]; NAA11 (BioGRID) [PMID 33961781]; NINL (BioGRID) [PMID 26485645]; NONO (BioGRID) [PMID 26344197]; NPTN (BioGRID) [PMID 33961781]; NR3C1 (BioGRID) [PMID 31182584]; PAXIP1 (BioGRID) [PMID 22990118]; PEX14 (IntAct/BioGRID) [PMID 21525035].
DYNC2H1 interacts with PLEKHA4 (BioGRID) [PMID 31091453]; PPP2R3C (IntAct/BioGRID) [PMID 26496610]; QKI (BioGRID) [PMID 33961781]; RUVBL2 (BioGRID) [PMID 26344197]; SEMA4C (BioGRID) [PMID 33961781]; SNAPC4 (BioGRID) [PMID 33961781]; SPAG7 (BioGRID) [PMID 35831314]; SPC24 (IntAct/BioGRID) [PMID 26496610]; SS18L2 (IntAct) [PMID 35016035]; TANK (IntAct/BioGRID) [PMID 30561431]; TIGD6 (IntAct/BioGRID) [PMID 26496610]; TRIM67 (BioGRID) [PMID 36215168]; UBE2O (BioGRID) [PMID 36273042]; USP50 (IntAct/BioGRID) [PMID 19615732]; VCPIP1 (BioGRID) [PMID 33961781]; VIRMA (BioGRID) [PMID 29507755]; WDR5 (IntAct/BioGRID) [PMID 26496610].
DYNC2H1 is in a complex with DYNC2I1 (CORUM) [PMID 25205765]; DYNC2I2 (CORUM) [PMID 25205765]; DYNC2LI1 (CORUM) [PMID 25205765]; DYNLL1 (CORUM) [PMID 25205765]; DYNLL2 (CORUM) [PMID 25205765]; DYNLRB1 (CORUM) [PMID 25205765]; DYNLRB2 (CORUM) [PMID 25205765]; DYNLT1 (CORUM) [PMID 25205765]; DYNLT2B (CORUM) [PMID 25205765]; DYNLT3 (CORUM) [PMID 25205765]; NUDCD3 (CORUM) [PMID 25205765].